GO term: mitochondrial inner membrane fusion
Species: Sus scrofa
Database: Gene Ontology annotations
Description: The membrane organization process that joins two mitochondrial inner membranes to form a single membrane.
Identifier: GO:1990627
Synonyms: mitochondrion inner membrane fusion
Parent terms: is a inner mitochondrial membrane organization; part of mitochondrial fusion
Aspect: biological process
Evidence codes: IEA electronic annotation

Genes annotated directly (1):
- MIMS1 (mitochondrial inner membrane structural 1): involved in, IEA
